Organism: Homo sapiens
Source: miEAA, miRPathDB GO Biological process mature

microRNAs (14):
- hsa-miR-125b-1-3p
- hsa-miR-130a-3p
- hsa-miR-130b-3p
- hsa-miR-144-5p
- hsa-miR-148a-3p
- hsa-miR-199a-5p
- hsa-miR-19a-3p
- hsa-miR-27a-3p
- hsa-miR-301a-3p
- hsa-miR-301b-3p
- hsa-miR-34a-5p
- hsa-miR-3666
- hsa-miR-4295
- hsa-miR-454-3p

microRNA set: negative regulation of supramolecular fiber organization
